Organism: Sus scrofa
Source: Gene Ontology annotations
Aspect: biological process
Evidence codes: IEA electronic annotation

Genes annotated directly (2):
- PTPRC (protein tyrosine phosphatase receptor type C): involved in, IEA
- RC3H1 (ring finger and CCCH-type domains 1): involved in, IEA

Further genes annotated to more specific terms (31):
BTRC CARD11 CBL CD226 CD274 CD28 CD81 CD86 CTLA4 DUSP22 DUSP3 EZR FGL1 FYN GBP1 IKBKG LAG3 LAPTM5 NCK1 NECTIN2 PDCD1 PRKD2 PTPN11 PTPRJ PVRIG
SH2D1A SLA2 TESPA1 TRAT1 UBASH3A UBR2

GO term: regulation of T cell receptor signaling pathway
Any process that modulates the frequency, rate or extent of signaling pathways initiated by the cross-linking of an antigen receptor on a T cell.
Identifier: GO:0050856
Synonyms: regulation of T lymphocyte receptor signaling pathway; regulation of T lymphocyte receptor signalling pathway; regulation of T-cell receptor signaling pathway; regulation of T-cell receptor signalling pathway; regulation of T-lymphocyte receptor signaling pathway; regulation of T-lymphocyte receptor signalling pathway
Parent terms: is a regulation of antigen receptor-mediated signaling pathway
Regulates: regulates T cell receptor signaling pathway
Child terms with annotated genes: negative regulation of T cell receptor signaling pathway (20); positive regulation of T cell receptor signaling pathway (11)
